Disease: non-Langerhans-cell histiocytosis
Species: Caenorhabditis elegans
Database: Alliance of Genome Resources disease annotations
Description: A histiocytosis that is characterized by the accumulation of histiocytes that do not meet the phenotypic criteria for the diagnosis of Langerhans cells.
Identifier: DOID:4330
Synonyms: Xanthoma Disseminatum
Parent terms: is a histiocytosis
Child terms with annotated genes: hemophagocytic lymphohistiocytosis (6); Niemann-Pick disease (6); Sinus Histiocytosis (6)
Evidence codes: IEA electronic annotation

Associated genes (1):
- aex-6 (small monomeric GTPase): implicated via orthology, IEA based on RAB27A (Hsa)

Further genes annotated to more specific terms (17):
- asm-1 (Sphingomyelin phosphodiesterase 1)
- asm-2 (Sphingomyelin phosphodiesterase 2)
- asm-3 (Putative sphingomyelin phosphodiesterase asm-3;Sphingomyelin phosphodiesterase)
- elpc-1 (Elongator complex protein 1)
- ent-1 (Equilibrative nucleoside transporter 3)
- ent-2 (Equilibrative nucleoside transporter 3)
- ent-3 (Equilibrative Nucleoside Transporter)
- ent-4 (Equilibrative nucleoside transporter 1)
- ent-5 (Equilibrative nucleoside transporter 1)
- ent-7 (Equilibrative Nucleoside Transporter (ENT) Family)
- F54G2.1 (BAI1-associated protein 3)
- heh-1 (Putative protein heh-1)
- hum-2 (Dilute domain-containing protein;Myosin motor domain-containing protein)
- ncr-1 (NPC intracellular cholesterol transporter 1 homolog 1)
- ncr-2 (NPC intracellular cholesterol transporter 1 homolog 2)
- rle-1 (Regulation of longevity by E3 ubiquitin-protein ligase)
- unc-18 (Acetylcholine regulator unc-18)
